Organism: Homo sapiens
Source: Harmonizome dataset GeneRIF Biological Term Annotations
Set type: biological term
Association: gene-biological term associations from literature-supported statements describing functions of genes
Measurement: association by literature curation

Genes (287):
PARP1, REN, LPA, CALR, EGFR, SERPINH1, MTARC1, ARG2, DYNLL1, HIF1A, NFKB1, BCL2, ROCK1, BDKRB2, NOS2, CXCL10, CDK5RAP3, GCG, MTHFR, MIB1, MYCN, GUCY1A2, TIAM1, PIN1, RLN2,
HLA-DRB1, SIRT4, TRPM7, HMOX1, CXCL8, PLAUR, CCT7, ATP2A2, PRKCI, AGER, HGF, SCG2, TLR2, RAC1, APP, BAX, PLAU, KCNJ2, UBIAD1, PTPN2, MMP12, PPARD, INS, GABRR1, IL1RN,
COL1A1, SH3GL2, MAPK3, BCAT1, GSDMB, S100A1, CHEK1, FOXO3, ADORA1, FCER2, MYD88, DMD, NSF, KCNN4, ARG1, CPD, PLA2G2A, GUCY1A1, SLC6A4, SIRT1, DDAH1, GCH1, CD55, NOS1AP, SLC7A2,
ACLY, ALOX15, CYGB, EGLN1, XDH, MMP9, LYRM9, BSG, MAPK14, RELA, KLF6, PLAT, NOSTRIN, EPOR, IL12B, MYC, ADM, TP53, TRPC5, NR3C1, TRPV1, ILK, FGF23, CFH, VWF,
IL18, CHGA, MIR21, CD47, CCL2, DCN, GSTM2, LYN, FASLG, VEGFA, SELE, NGB, EGR1, NEWENTRY, APEX1, ZFP36, OPRM1, NHERF1, CHAT, IDO1, CDK5, CBS, MIR214, ELAVL1, HBEGF,
MATN3, MAPK1, ADRA2A, IRS1, VHL, ESR2, HDAC2, TRIM32, SPP1, CDH5, ADH5, CP, THBS2, YWHAZ, PPARG, GSTA4, PIK3CA, PSEN1, S100B, PKD2, CCL5, PGF, LEP, ACE2, PDE5A,
GSTT2, VCAM1, EDN1, CASP3, IL6, TRIB3, MUC1, ADRB2, NOA1, DNM1, NOX4, BMP2, IL1B, NOSIP, EIF2S1, NUS1, JUN, SERPINE1, GSK3B, STAT5B, FGB, H2AX, NGFR, CALM1, ADIPOQ,
ABCB1, CCL19, ESR1, THBS1, CLTC, HNF4A, GSTP1, SLC29A1, MTARC2, PEPD, CCKBR, MDM2, MLF2, ADRM1, TH, NFKBIA, SIAH1, ASS1, MMP2, ICAM1, TBCB, AGTR1, RUNX1T1, FLT1, ARF1,
DNM1L, KDR, CAV1, MPO, NOS3, LDLR, RPL39, IGF1, MST1R, ABCG1, GSTA1, PTGS2, HSP90AA1, HLA-DRA, EPO, VASP, PDZK1, STAT3, SFTPB, SFTPA1, LDLRAP1, STAT5A, NOS1, MB, AGT,
PPARA, ADRB3, PPARGC1A, NMRAL1, EEF1A1, AICDA, NPY, TNF, PRKDC, VAC14, GAL, P2RY2, NPPA, SLC10A1, SRC, IL10, CRP, COX4I1, IL13, TGFB1, COL18A1, APOE, SERPINC1, IFNG, MAFD2,
ACE, SOD2, MMP13, ATP5PF, APPL1, SOD1, CASP9, CAMK2B, BCAT2, F3, TFPI, CTNNB1, SLC6A6, THBD, ITGB3, IFNB1, SP1, MAP3K5, TGM2, PRKN, CALCA, ARHGEF7, TP73, IRS2, FAS,
LIF, SLC7A1, PRKG1, ADORA2B, SH2B1, HDAC1, PCYT1A, MAPK8, SLC40A1, HMGB1, MTRR, AGTR2

Gene list: oxide
